FOXO4 (forkhead box O4)
Homo sapiens, ChEA3 tissue library, cervix

Content: genes co-expressed with the factor in samples of this tissue

Co-expressed genes (300):
VEGFB EEF2 DAP ZNF358 SLC1A1 WIPI2 ALDOA TBC1D3C TRIR ZNF865 GNMT FLOT2 RNF208 PITX2 SLC38A5 PTMS EMP3 CCDC102A RNF40 SCARA3 EIF2AK1 MPG FKBP8 SNX12 RTL8C
KLHDC3 PRKCSH CDKN1B NT5DC2 PLD3 ZER1 MYDGF ZNF784 PANX2 ELK1 SSTR1 TCF3 AC068134.10 PGRMC2 BMP6 NFKBIL1 ENDOG RTF1 PKM G6PD ZNF768 NONO MEF2D PRDX2 STBD1
NUCB1 UBQLN4 THRA GARIN5A FN3KRP EMD WIZ OTUD5 ZBTB12 PRKACA GDI1 RP11-242D8.2 AC012314.1 AC012314.2 AC012314.3 AC012314.4 AC012314.5 AC012314.6 PHETA1 HNRNPUL2-BSCL2 RNF187 PRKAR1B POU3F2 RPL8 LHX2
SAMD1 DYRK1B C1QL1 ZDHHC9 SERPINF2 TMEM47 DNAAF5 PLP2 RP11-666O2.4 RPS3 RAB5B LY6K TSC22D4 FOXF2 MSLNL TKT PRDX5 ZNRF2P1 ZNF524 SDF4 TAB1 FTH1 BORCS8-MEF2B RP11-5A19.5 POLD2
MACROD1 TMEM240 CTDNEP1 AC013264.1 CDC37 SLC25A6 CTD-2318O12.1 UBL4A ABL1 CIZ1 BCKDHA ZNF653 HSD17B1P1 MED12 RPL23AP42 SCAMP3 PEBP1 MMP23B RETREG2 FKBP2 PLOD1 PDE2A TPM2 RPL3 SQSTM1
RP11-393K19.1 MZT2B IKBKGP1 KCNK1 GRB10 ALDOC RP11-242D8.3 TFE3 PIERCE2 UBL7 EEF1G ITPKA LRP5 EVPLL RP11-599J14.2 GOLPH3 HSPBP1 VKORC1 PIERCE1 KCNE5 PIGT RP11-545J16.1 SSBP3 RPL29 RPS2P5
IP6K1 AC112497.1 RP11-3B12.4 FHL3 CALR RAB40C BTBD2 CRACD ANKRD24 TEAD2 SLC39A6 DOK4 PMF1 WBP1LP2 TBX15 FURIN SNRNP70 NELFB ZNF579 MAPK3 KIAA2013 ZNF580 RP11-565P22.6 TMEM158 PPP1R3C
NR1H2 FARSA CRTAP PLIN3 PPAN-P2RY11 CD99 RPL18 SYDE1 IRAK1 UBFD1 UBE2FP1 YBX1 RAB11B RNF5 EPDR1 CDA BRD3 MGAT4B OR7E7P CAPNS1 SEZ6L2 PAGR1 CDIPT AC005943.2 CHRM3
PDAP1 SAMD10 SH2B2 RP13-128O4.3 EID1 ARID3C LRRC61 SHISAL1 MEN1 IZUMO4 YIPF3 TAF6 LMAN2 MCRIP2P1 MOSPD3 PRPF19 NCSTN SIX2 GPI GAPDH HOXC10 RPS11 MRPL37 COL4A6 EIF3B
DNASE1L1 NOL3 RTL8A C10orf90 UBXN6 BBLN PRSS21 EMC10 CACNA2D1 NME2 STX4 BCL7B FOLR1 SLC25A23 AGPAT2 ECHS1 RP11-22B23.2 U2AF2 TLE5 PTOV1 LHPP ASF1B GRK5 IFITM10 SOX12
RPL13A PFN1 KCND1 RP11-434D2.10 CDKN2C RUSF1 NEURL2 SMIM10 GNB2 SERPINB6 PEMT AC005154.8 CARM1 TUSC1 TRIM74 CCR10 ZNF503 MXD4 VAT1 USF2 PFKP JOSD2 RASA3 SEC13 COL4A4
DPY19L2P5 INO80B B4GALT2 ADGRE5 CERK TSPAN3 MRPL28 TMEM248 KIF1C TXNDC11 TOB1 HOXC13 NDUFS6 AGPAT1 ERI3 CUEDC2 THAP11 SRM HMG20B MAP7 ZSWIM5 CYB5R3 RPS5 MAPRE3 IGFL1P1
